laryngeal squamous cell carcinoma
Danio rerio, Alliance of Genome Resources disease annotations

A laryngeal carcinoma that has material basis in squamous cells.

Identifier: DOID:2876
Synonyms: epidermoid carcinoma of the larynx; squamous cell carcinoma of larynx
Parent terms: is a squamous cell carcinoma; is a laryngeal carcinoma
Evidence codes: IEA electronic annotation

Associated genes (32):
- erbb4a (erb-b2 receptor tyrosine kinase 4a): marker via orthology, IEA based on ERBB4 (Hsa)
- map2k4b (mitogen-activated protein kinase kinase 4b): marker via orthology, IEA based on MAP2K4 (Hsa)
- plcg1 (phospholipase C, gamma 1): marker via orthology, IEA based on PLCG1 (Hsa)
- cat (catalase): marker via orthology, IEA based on CAT (Hsa)
- map2k4a (mitogen-activated protein kinase kinase 4a): marker via orthology, IEA based on MAP2K4 (Hsa)
- ptger2b (prostaglandin E receptor 2b (subtype EP2)): marker via orthology, IEA based on PTGER2 (Hsa)
- gpx1b (glutathione peroxidase 1b): implicated via orthology, IEA based on GPX1 (Hsa) | marker via orthology, IEA based on GPX1 (Hsa)
- si:dkey-78a14.5 (si:dkey-78a14.5): implicated via orthology, IEA based on NAT2 (Hsa)
- egfra (epidermal growth factor receptor a (erythroblastic leukemia viral (v-erb-b) oncogene homolog, avian)): marker via orthology, IEA based on EGFR (Hsa)
- rela (RELA proto-oncogene, NF-kB subunit a): marker via orthology, IEA based on RELA (Hsa)
- si:dkey-78a14.4 (si:dkey-78a14.4): implicated via orthology, IEA based on NAT2 (Hsa)
- erbb4b (erb-b2 receptor tyrosine kinase 4b): marker via orthology, IEA based on ERBB4 (Hsa)
- mlh1 (mutL homolog 1, colon cancer, nonpolyposis type 2 (E. coli)): marker via orthology, IEA based on MLH1 (Hsa)
- mmp2 (matrix metallopeptidase 2): marker via orthology, IEA based on MMP2 (Hsa)
- si:ch73-383l1.1 (si:ch73-383l1.1): marker via orthology, IEA based on ERBB4 (Hsa)
- egfrb (epidermal growth factor receptor b (erythroblastic leukemia viral (v-erb-b) oncogene homolog, avian)): marker via orthology, IEA based on EGFR (Hsa)
- cdkn1a (cyclin dependent kinase inhibitor 1A): marker via orthology, IEA based on CDKN1A (Hsa)
- cttn (cortactin): implicated via orthology, IEA based on CTTN (Hsa)
- foxl2a (forkhead box L2a): marker via orthology, IEA based on FOXL2 (Hsa)
- erbb2 (erb-b2 receptor tyrosine kinase 2): marker via orthology, IEA based on ERBB2 (Hsa)
- xdh (xanthine dehydrogenase): marker via orthology, IEA based on XDH (Hsa)
- erbb3b (erb-b2 receptor tyrosine kinase 3b): marker via orthology, IEA based on ERBB3 (Hsa)
- ptger2a (prostaglandin E receptor 2a (subtype EP2)): marker via orthology, IEA based on PTGER2 (Hsa)
- msh2 (mutS homolog 2 (E. coli)): marker via orthology, IEA based on MSH2 (Hsa)
- erbb3a (erb-b2 receptor tyrosine kinase 3a): marker via orthology, IEA based on ERBB3 (Hsa)
- si:rp71-1f1.5 (si:rp71-1f1.5): implicated via orthology, IEA based on NAT2 (Hsa)
- zgc:101040 (zgc:101040): implicated via orthology, IEA based on NAT2 (Hsa)
- zgc:103601 (zgc:103601): implicated via orthology, IEA based on NAT2 (Hsa)
- foxl2b (forkhead box L2b): marker via orthology, IEA based on FOXL2 (Hsa)
- cdc73 (cell division cycle 73, Paf1/RNA polymerase II complex component, homolog (S. cerevisiae)): marker via orthology, IEA based on CDC73 (Hsa)
- gpx1a (glutathione peroxidase 1a): implicated via orthology, IEA based on GPX1 (Hsa) | marker via orthology, IEA based on GPX1 (Hsa)
- ada (adenosine deaminase): marker via orthology, IEA based on ADA (Hsa)
